Organism: Homo sapiens
Source: Enrichr library Rummagene transcription factors
Set type: gene sets mined from supplementary tables of open-access papers
Resource: https://rummagene.com/

Genes (30):
- CYRIB (CYFIP related Rac1 interactor B)
- HNRNPCL2 (heterogeneous nuclear ribonucleoprotein C like 2)
- HMGB3 (high mobility group box 3)
- HMGCR (3-hydroxy-3-methylglutaryl-CoA reductase)
- HMGXB4 (HMG-box containing 4)
- HNF1B (HNF1 homeobox B)
- HOXA1 (homeobox A1)
- HOXC6 (homeobox C6)
- HNRNPCL1 (heterogeneous nuclear ribonucleoprotein C like 1)
- HNRNPCL4 (heterogeneous nuclear ribonucleoprotein C like 4)
- HPD (4-hydroxyphenylpyruvate dioxygenase)
- HSD17B4 (hydroxysteroid 17-beta dehydrogenase 4)
- HNRNPF (heterogeneous nuclear ribonucleoprotein F)
- HK1 (hexokinase 1)
- HNRNPC (heterogeneous nuclear ribonucleoprotein C)
- HNRNPU (heterogeneous nuclear ribonucleoprotein U)
- HNF4A (hepatocyte nuclear factor 4 alpha)
- HMGCL (3-hydroxy-3-methylglutaryl-CoA lyase)
- HOXD9 (homeobox D9)
- HS2ST1 (heparan sulfate 2-O-sulfotransferase 1)
- HOXC4 (homeobox C4)
- HMMR (hyaluronan mediated motility receptor)
- HPS1 (HPS1 biogenesis of lysosomal organelles complex 3 subunit 1)
- HJURP (Holliday junction recognition protein)
- HNRNPL (heterogeneous nuclear ribonucleoprotein L)
- HRAS (HRas proto-oncogene, GTPase)
- HNRNPD (heterogeneous nuclear ribonucleoprotein D)
- HMOX2 (heme oxygenase 2)
- HMGN2 (high mobility group nucleosomal binding domain 2)
- HPS4 (HPS4 biogenesis of lysosomal organelles complex 3 subunit 2)

Gene list: PMC9724253-12920 2022 1407 MOESM1 ESM.pdf-152-HIVEP3 HIVEP3
Study: PMC9724253
